Organism: Homo sapiens
Source: Harmonizome dataset DepMap CRISPR Gene Dependency
Set type: cell line
Association: gene-cell line associations by sensitivity of cell line to gene knockdown
Measurement: relative cell proliferation

Genes (572):
TRIM34, NLRP1, PADI4, ADAM8, GYS2, C11orf52, STX7, GAP43, PGBD1, CFAP20DC, MICU2, OR9K2, PABIR3, SERPINF2, TRIM36, HPGD, OSTM1, KRTAP19-4, CYP2U1, MICU3, OR51S1, SLC36A2, CACNB2, KCNJ13, CPLX2,
ZNF490, PMS2, TCP10L, CLEC2A, ZNF461, TCF23, TXLNB, ARRDC4, NECTIN3, CEP164, ORM2, OR52B6, TPO, XIRP1, RAET1G, DEFB134, DMTN, CDC42EP3, NYAP2, OR2D2, PACC1, ARAF, PLEKHA3, PLD5, SGPP2,
ASIC5, TNFAIP2, PWWP2B, ANKRD26, CYP8B1, MAGEB17, CYP3A7, GPRC5C, PPP1R14C, CDH9, MYOZ2, GYPC, ADGRA1, RNF113B, SLC66A2, SMAD1, OAZ3, SIRAL2, TMPRSS6, CNST, NDN, OR52E4, ELK3, TCEAL2, FAM47A,
DERA, TRIM38, DYNLRB2, FBXO16, CCDC136, TTR, OTUB2, MRFAP1, GPR25, BRME1, PPEF1, NDFIP1, OR6C4, OR1Q1, CAMK1, DCLK2, OR5P2, TMEM14C, BCL2L11, BAIAP2L1, NEGR1, NCK2, LYPD1, C17orf67, GASK1A,
MOB3C, OLFM1, H2BC7, ADGRF3, SPINK8, ZNF264, C11orf16, CHST7, FZD1, KRT76, SNAP25, PCDHB4, KLHL31, CARD19, ASTN2, NPL, GFRAL, MFRP, ACP3, SLC29A3, SLITRK1, ZNF594, SLC60A2, TP53AIP1, ERMARD,
MTFR1L, CYBB, NLGN4X, CRYBA2, OR52M1, ZNF843, OR2Y1, CBLB, PFKM, TTLL4, SLAMF7, GLB1L3, GAS7, FUZ, GPR173, OAS2, SLC13A3, PRDM8, DEFB114, PRDM6, MMRN2, TMEM121, HHAT, MLKL, HSD17B13,
MC4R, ARHGEF38, ISLR, MYLK3, CALCRL, EEA1, PAH, ATP8A2, GABRG2, MKRN3, SMIM15, MAMLD1, HLF, TRIM67, TRIM6, ALS2CL, ZNF787, CHRNA9, CSTL1, MIER2, CHL1, TNFRSF13C, CAMK4, PARVG, OR1C1,
SERPINA11, ZP2, APTX, TRIM58, ZNF512B, NHS, UNC13B, HELT, TMEM87A, GRIK4, BEX3, SLAIN2, SPACA4, TPH1, NNAT, ZNF581, EDARADD, TMBIM1, AMBN, KLK5, SCIN, SLA2, CSF2, PIGG, YIPF7,
PPP3CA, ZNF25, COL17A1, KCNE2, GRK4, C5AR2, FOXI1, DCAF8L1, OR2Z1, SETD4, NTN1, ESYT3, RASSF8, OR2M3, POLN, GABRA3, ADAM7, OTOF, CWH43, PTGER2, CFAP65, TSSC4, SLC26A4, BIN3, STAP1,
H2BC1, LOXHD1, ENTHD1, ST14, FGF5, CHSY3, RAX, ZNF600, OXCT1, COL1A2, ABCA8, CYP3A4, ACVR1C, MEF2A, ALKBH2, TOPAZ1, SULT1B1, KRCC1, MAST4, TACR2, GLG1, GRM5, ZNF146, MMUT, ZSCAN30,
KLHL38, SPSB3, GPR63, HDDC3, TMED3, TULP4, CEP57L1, ZMYM6, NME9, FN3KRP, VILL, ARHGEF40, TRPM8, CUX2, ETNK2, OR51I1, INSIG1, BTD, DTNB, KLHL9, TMEM196, YOD1, BAAT, GALNS, DMP1,
CLIP2, RBM44, FGF17, MYO1E, PTH, ATP2A3, PCDHB12, BDH1, PPP1R16A, THAP8, RASL11B, GLUD1, TMEM263, PIKFYVE, TBL1X, C1S, ZNF705B, OR8D1, CETN2, GMIP, OR52N5, ULK1, TRMT44, MAGEB1, SUN2,
LLGL2, MYL1, DGKQ, SMPDL3A, DKKL1, ENOX1, TMEM169, HDGFL1, IFITM10, ZBED8L, KIF26B, SIK2, PRSS27, ARL9, POU4F2, ARL14EPL, SERPINA4, BTNL3, CD40LG, PCDHB3, ELSPBP1, MAGEA8, ZNF460, LRCH2, ANXA5,
KLK4, OR2W1, CBLN4, GABRA1, OR2C1, RSPH3, VENTX, VSIG1, PCYOX1, TMA7, GRIN2B, OR51D1, ZIM2, RS1, RSPO1, IL13RA2, APOF, C2, RASAL2, ZMYND15, OR8J1, TSPAN12, XRRA1, SCGB2B2, ZNF589,
BPIFB2, CNBD2, OR2M5, TMEM175, CACUL1, GSTZ1, DENND6A, SPANXN3, USP20, CD163L1, KCNJ8, RAB17, PTPN5, SPINK6, HINT2, ITPR3, PCTP, MFAP2, SELL, CYP11B2, RRBP1, SCN4B, NT5DC3, RLN3, C6,
DNAJB8, ATP10A, CASP5, TSLIG3A, DRC5, ZNF280A, TRIM59, FHOD3, LIN7B, PNMT, IL9, ZBTB16, RAB24, TENM4, CELF2, SNX10, KIF21A, CHD2, PTTG1IP, GPR12, SCARA5, PRMT9, OR14I1, SHF, FAM110A,
CACNG4, RP2, PF4V1, TMEM225, FKBP3, WNT16, MMP13, OR51V1, MSMP, COL8A1, GRK7, PDGFA, TNFRSF11A, DENND6B, PLA2G1B, BAZ2B, SGCZ, UNC5CL, NAP1L3, MECP2, RPRM, GNA15, CD5L, BLVRA, AACS,
PGCKA1, GNRH2, CSMD1, CEACAM5, CDK3, TRIM4, TMEM116, LRFN1, SMARCD2, HSDL1, BPIFA3, TCTN1, GPR83, TAB3, SLC38A6, PBXIP1, DTNBP1, SLC6A20, CYP4B1, GABRA4, ARRDC5, CD200R1L, PRRG1, ZNF584, UGT1A8,
RIC8B, DUS4L, ATP2B2, APBB3, RNF6, CCN4, WFDC2, IKZF5, MAP1LC3B2, CYLC1, OR5K4, PTPN9, PCDHA2, ADAM23, PKP4, BTBD10, BCL2L2, ADGRB2, DSCAM, TMPRSS7, PLEKHS1, CLTA, RSPH14, UPK1B, NODAL,
LYZL4, OR6C3, CYP19A1, INF2, P2RX7, SHH, NOS1AP, OR2K2, IDH1, GOLGA3, CYP4A11, MPP4, LMBRD2, OR10G9, HRH4, OR52B2, CDIP1, SERPINH1, RASA3, PCNP, TSC22D3, CBY1, PRR27, MLH1, MYO1C,
WDR45, C1QTNF3, PPP4R4, CDH10, CYP4X1, ATP6V1G2, CCL19, TMEM39B, DNHD1, MCIDAS, NSG2, IGDCC4, DHX57, PLEKHO2, XPNPEP1, C1orf50, GRN, MYL12B, GDPD3, CAMP, KCTD12, MARCHF8, ANKDD1A, BMP4, OCSTAMP,
TPM1, FRY, ACE2, IFT81, PRL, ZNF577, ZSCAN31, OAF, HOXC12, CIMIP2C, NUDT12, AKAP11, VTI1A, ITM2C, KCNS3, IGSF23, ZBED6, GNG4, TUBA8, MOSPD2, SRPX2, GSR, DPT, ADTRP, SPATA2L,
CBLN3, LDAH, OR6C70, IQSEC3, ZNF613, HLA-B, CDH26, SIPA1L1, CPN2, DUSP26, ARHGEF3, EGF, CLEC12A, IQCF1, NLRP2, HAVCR1, SLC2A7, LUC7L, TRIM49B, RNF39, SPATA32, NPPC

Set: ICC3
Intrahepatic Cholangiocarcinoma cell line (Cancer Dependency Map)
Link: https://depmap.org/portal/cell_line/ACH-001843
